GO term: fungal-type cell wall organization or biogenesis
Species: Candida tropicalis MYA-3404
Database: Gene Ontology annotations
Description: A process that results in the biosynthesis of constituent macromolecules, assembly, arrangement of constituent parts, or disassembly of a fungal-type cell wall.
Identifier: GO:0071852
Synonyms: fungal-type cell wall organisation or biogenesis
Parent terms: is a cell wall organization or biogenesis
Child terms with annotated genes: fungal-type cell wall biogenesis (63); fungal-type cell wall organization (111); fungal-type cell wall polysaccharide metabolic process (21)
Aspect: biological process
Evidence codes: IEA electronic annotation

Genes annotated directly: acts upstream of or within, IEA (11):
CMP1 CNB1 CTRG_00551 CTRG_05220 ENO1 FEN1 FEN12 IFU5 KEX2 SAM37 TAF14

Further genes annotated to more specific terms (156):
ABG1, ACE2, ADA2, APM4, ARP2, BEM2, BGL2, BIG1, BMT3, CAG1, CAS4, CAS5, CBK1, CDA2, CDC10, CEK1, CHK1, CHS3, CHT3, CMK1, CMK2, CPH1, CRH11, CRH12, CRZ1,
CST20, CTRG_00085, CTRG_00131, CTRG_00350, CTRG_00477, CTRG_00478, CTRG_01208, CTRG_01210, CTRG_01231, CTRG_01741, CTRG_01910, CTRG_01915, CTRG_02226, CTRG_03152, CTRG_03450, CTRG_03754, CTRG_03808, CTRG_04127, CTRG_04349, CTRG_04661, CTRG_04668, CTRG_04738, CTRG_04850, CTRG_05122, CTRG_05630,
CWH41, CWH8, CWT1, DCK1, DCW1, DFG5, DPM1, DPM2, DPM3, ECM25, ENG1, FGR41, GAL10, GAL102, GCN5, GDA1, GOA1, GPA2, HAC1, HHF1, HHT21, HOG1, HOS1, HST7, HXK1,
HYM1, INP51, IRS4, KIC1, KRE5, KRE6, KRE9, LMO1, MDM10, MDM34, MID1, MKC1, MNN10, MNN4-4, MNN9, MNS1, MNT1, MNT2, MOB2, MSB2, MYO5, OCH1, OPY2, PBS2, PDE2,
PEP12, PFY1, PGA1, PGA13, PGA26, PGA4, PGA59, PGA62, PHR1, PHR2, PIR1, PIR32, PKC1, PMI1, PMR1, PMT1, PMT4, POP2, RAC1, RCA1, RCK2, RHB1, RHD3, RLM1, ROT2,
RVS161, RVS167, SAC1, SAP10, SAP9, SEC20, SIM1, SKN1, SKN2, SLA1, SLK19, SMI1, SMP3, SNF7, SOG2, SOK1, SSK1, SSN8, SSR1, SSU81, SUN41, SUR7, TPK1, TPK2, URA3,
UTR2, VAN1, VPS28, XOG1, ZCF21, ZCF31
